microRNA set: CAGAGUG
Species: Mus musculus
Database: miEAA, miRBase Seed family mature

microRNAs (1):
- mmu-miR-759
